Transcription factor: CEBPA (CCAAT enhancer binding protein alpha)
Species: Homo sapiens
Database: ChEA3 tissue library, hematopoietic
Content: genes co-expressed with the factor in samples of this tissue

Co-expressed genes (300):
OSBPL5, PLPPR3, KCNAB2, DGKZ, TMEM102, CLCN7, MAN2B1, FUT7, PPP6R1, AKT1, SLC75A1, SLC38A10, CYBA, RP11-201K10.3, CHPF2, DOCK2, RPS24, INPPL1, SH3BP1, SPN, STAC3, U2AF2, KIAA0930, GNA15, GOLGA8N,
TBC1D9B, SUN2, ARHGEF2, APH1A, EEF2, LAMP1, ARHGAP4, FBXL19, RP3-431A14.4, OS9, TELO2, RPL26, GRAMD4, EIF4A1, BLTP2, CARD9, HNRNPL, MYO1G, IMPDH1, ABHD17A, MBOAT7, CSNK1G2, TMEM259, NOP9, DPP7,
SPI1, HDAC10, CHST11, ANAPC2, P4HB, SDF4, ARHGAP45, PTBP1, UNC93B1, FAM78A, NRROS, NCKAP1L, GANAB, FLNA, SCRIB, GMIP, GNAI2, PPP1R27, ZNF768, NEURL4, PRSS57, RAB40C, ACTN4, ESYT2, ZBTB12,
HNRNPUL1, GRK2, ACADVL, HOMER3, FES, CENPB, TNRC18, PCSK4, RASAL3, CAPN15, CLEC11A, PIEZO1, LRCH4, PKN1, TSC22D4, CFD, KLF16, USP19, MAZ, ELF4, SSH3, PWWP2B, EMILIN2, RAB5C, AK2,
RALY, PLXNB2, RPL10A, MYO1F, SEC61A1, OLIG1, ATXN7L3, NELFB, SRGN, GRK6, BAHCC1, CCAR2, RPS6KA4, MACROH2A1, ST3GAL4, LTB4R2, DCAF15, ATP8B4, APOBR, MTA2, NUP210, ZYX, PREX1, DUSP5P1, ATP13A1,
ARHGDIA, PARP10, DAZAP1, SH3BP5L, PNPLA6, SENP3, SURF4, PRRC2A, CICP14, PLCB2, SIRPA, SF3A2, TRPM2, ZNF598, SBNO2, BTBD2, TGOLN2, SNRNP70, TRAF7, ACIN1, CORO1A, ARHGEF1, RAB35, DNAJC5, TMEM164,
RP4-816N1.8, RPS6KA1, SSBP4, LENG8, NKD2, RPL6, ESRRA, ITGAL, PARVG, ATF6B, OGFR, WAS, MFSD1, MLC1, ATP6AP1, MSN, CALR, CITED2, MOGS, EFHD2, SYMPK, EIF4H, SLC52A2, MAF1, PPAN-P2RY11,
WNT6, STAB1, DDX39B, TRBV8-2, KCNG2, PNPLA2, RNASET2, KLF13, RAB44, TPT1, CORO1B, FUT4, ITGB2, PRPF19, RNF166, FLII, NOP53, CTSA, PIWIL4, NDOR1, KIFC2, ARAP1, WASH5P, APLP2, EMB,
ERF, PPP1R9B, CSK, ZBTB7B, PBX2, RIN3, CLASRP, LRFN4, BAG6, VASP, VIM, MARK2, GRIFIN, MTA1, MEF2D, INO80E, CHTF8, PRAM1, CFL1, VSIR, ACAP3, GOLGA2P3Y, PRR12, LRP3, TLN1,
RPS9, PKD1P1, CDC50A, PLXND1, HSH2D, CACNA2D4, GNB1, RPS2, CHD3, P2RY8, FURIN, CPSF1, PGAM1, SPNS2, ZNF185, XBP1, RALGDS, HNRNPK, LINGO3, RASGRP2, AGPAT2, UNC13D, WDR81, DENND3, TSKS,
CAPN1, MYO15B, BOP1, KHSRP, STK26, RPL23AP42, ACTG1, MYH9, ZNF219, USP20, STAT6, RASA3, FBRS, HNRNPUL2-BSCL2, SLC26A1, RP11-271K11.1, KDM5C, TSNARE1, FOSL2, LIMD2, RP11-488L18.4, UBTF, ZNF787, RPL7A, LASP1,
SMARCD2, RPL12, LCP1, P2RY4, SMG5, TRIM28, RNF130, ERLIN1, UBALD1, DHX37, SRRM2, RP11-1212A22.1, TYK2, PRKCD, ZNF316, PTK2B, ZC3H3, NCLN, QSOX1, MARCKSL1P1, PPP1R12C, NAPRT, PHRF1, FAAP100, SART1
